# VINCRISTINE

Organism: Homo sapiens
Source: DGIdb

Targets (80):
- BMP7 (bone morphogenetic protein 7): PharmGKB
- ABCC10 (ATP binding cassette subfamily C member 10): PharmGKB
- SMAD3 (SMAD family member 3): DTC
- ABCB4 (ATP binding cassette subfamily B member 4): NCI
- SLC5A7 (solute carrier family 5 member 7): PharmGKB
- GMNN (geminin DNA replication inhibitor): DTC
- LINC00251 (long independently transcribed non-coding RNA 251): PharmGKB
- TUBB3 (tubulin beta 3 class III): DTC
- TUBA3E (tubulin alpha 3e): DTC
- NRG1 (neuregulin 1): NCI
- CDKN1B (cyclin dependent kinase inhibitor 1B): NCI
- AR (androgen receptor): DTC
- MYCN (MYCN proto-oncogene, bHLH transcription factor): NCI
- CXCL12 (C-X-C motif chemokine ligand 12): PharmGKB
- NCF4 (neutrophil cytosolic factor 4): PharmGKB
- CP (ceruloplasmin): NCI
- MRPL47 (mitochondrial ribosomal protein L47): PharmGKB
- BDNF (brain derived neurotrophic factor): NCI
- TUBB8 (tubulin beta 8 class VIII): DTC
- ACTG1 (actin gamma 1): PharmGKB
- FCGR3A (Fc gamma receptor IIIa): PharmGKB
- SULF2 (sulfatase 2): PharmGKB
- MIR4481 (microRNA 4481): PharmGKB
- NOS3 (nitric oxide synthase 3): PharmGKB
- TPMT (thiopurine S-methyltransferase): PharmGKB
- ABCB1 (ATP binding cassette subfamily B member 1): NCI
- GATA3 (GATA binding protein 3): PharmGKB
- NTF3 (neurotrophin 3): NCI
- ABL1 (ABL proto-oncogene 1, non-receptor tyrosine kinase): FDA, PharmGKB
- ODC1 (ornithine decarboxylase 1): DTC
- TUBB4B (tubulin beta 4B class IVb): DTC
- PIK3CG (phosphatidylinositol-4,5-bisphosphate 3-kinase catalytic subunit gamma): NCI
- UGT1A1 (UDP glucuronosyltransferase family 1 member A1): PharmGKB
- SRI (sorcin): NCI
- GSTA1 (glutathione S-transferase alpha 1): PharmGKB
- RALBP1 (ralA binding protein 1): PharmGKB
- MIR4268 (microRNA 4268): PharmGKB
- MIR3117 (microRNA 3117): PharmGKB
- TUBB6 (tubulin beta 6 class V): DTC
- TUBA1C (tubulin alpha 1c): DTC
- TUBA3C (tubulin alpha 3c): DTC
- SYNE2 (spectrin repeat containing nuclear envelope protein 2): PharmGKB
- TUBB2B (tubulin beta 2B class IIb): DTC
- STIM1 (stromal interaction molecule 1): PharmGKB
- TP73 (tumor protein p73): NCI
- IGHMBP2 (immunoglobulin mu DNA binding protein 2): PharmGKB
- DOK5 (docking protein 5): PharmGKB
- TUBA3D (tubulin alpha 3d): DTC
- TOP2A (DNA topoisomerase II alpha): NCI
- XDH (xanthine dehydrogenase): NCI
- HSPB2 (heat shock protein family B (small) member 2): NCI
- RAC2 (Rac family small GTPase 2): PharmGKB
- PIK3CA (phosphatidylinositol-4,5-bisphosphate 3-kinase catalytic subunit alpha): NCI
- MTR (5-methyltetrahydrofolate-homocysteine methyltransferase): PharmGKB
- TUBA4A (tubulin alpha 4a): DTC, TdgClinicalTrial
- TUBA1A (tubulin alpha 1a): DTC
- TUBB4A (tubulin beta 4A class IVa): DTC
- TUBB2A (tubulin beta 2A class IIa): DTC
- BAHD1 (bromo adjacent homology domain containing 1): PharmGKB
- TUBB (tubulin beta class I): inhibitor; DTC, GuideToPharmacology, TEND, TTD, TdgClinicalTrial
- BCR (BCR activator of RhoGEF and GTPase): FDA, PharmGKB
- PNPLA3 (patatin like domain 3, 1-acylglycerol-3-phosphate O-acyltransferase): PharmGKB
- MIR6076 (microRNA 6076): PharmGKB
- CPT1A (carnitine palmitoyltransferase 1A): PharmGKB
- NKAIN3 (sodium/potassium transporting ATPase interacting 3): PharmGKB
- CYBA (cytochrome b-245 alpha chain): PharmGKB
- CAPG (capping actin protein, gelsolin like): PharmGKB
- VWF (von Willebrand factor): NCI
- ABCC1 (ATP binding cassette subfamily C member 1 (ABCC1 blood group)): PharmGKB
- AFP (alpha fetoprotein): NCI
- TUBA1B (tubulin alpha 1b): DTC
- TUBB1 (tubulin beta 1 class VI): DTC
- MTHFR (methylenetetrahydrofolate reductase): PharmGKB
- ABCC3 (ATP binding cassette subfamily C member 3): PharmGKB
- COCH (cochlin): PharmGKB
- TYMS (thymidylate synthetase): NCI
- ATF5 (activating transcription factor 5): PharmGKB
- NR1I2 (nuclear receptor subfamily 1 group I member 2): PharmGKB
- FGF2 (fibroblast growth factor 2): NCI
- BCL2 (BCL2 apoptosis regulator): PharmGKB
